Organism: Mus musculus
Source: ChIP-Atlas target genes
Method: ChIP-seq peaks within 1 kb of the transcription start site, averaged over public experiments; at most 1,000 genes are listed

Genes ranked by mean peak score (33):
- Asmt (acetylserotonin O-methyltransferase)
- Spry4 (sprouty RTK signaling antagonist 4)
- Etv5 (ets variant 5)
- Oasl1 (2'-5' oligoadenylate synthetase-like 1)
- Sspn (sarcospan)
- Alyref2 (Aly/REF export factor 2)
- Maff (Maf bZIP transcription factor F)
- Etv4 (ets variant 4)
- Dux (double homeobox)
- Bod1 (biorientation of chromosomes in cell division 1)
- Gpr3 (G-protein coupled receptor 3)
- Ttc32 (tetratricopeptide repeat domain 32)
- Dusp6 (dual specificity phosphatase 6)
- Hcrtr1 (hypocretin (orexin) receptor 1)
- Pip4k2b (phosphatidylinositol-5-phosphate 4-kinase, type II, beta)
- Cdc14b (CDC14 cell division cycle 14B)
- Dusp4 (dual specificity phosphatase 4)
- Id1 (inhibitor of DNA binding 1, HLH protein)
- Gtf3c6 (general transcription factor IIIC, polypeptide 6, alpha)
- Hivep1 (human immunodeficiency virus type I enhancer binding protein 1)
- Zswim4 (zinc finger SWIM-type containing 4)
- Elobl (elongin B-like)
- Lrp8 (low density lipoprotein receptor-related protein 8, apolipoprotein e receptor)
- Unc13a (unc-13 homolog A)
- Plk3 (polo like kinase 3)
- Sfi1 (Sfi1 homolog, spindle assembly associated (yeast))
- Rdm1 (RAD52 motif 1)
- Fosl1 (fos-like antigen 1)
- Spred3 (sprouty-related EVH1 domain containing 3)
- Ndufs7 (NADH:ubiquinone oxidoreductase core subunit S7)
- Has3 (hyaluronan synthase 3)
- Pfas (phosphoribosylformylglycinamidine synthase (FGAR amidotransferase))
- Eapp (E2F-associated phosphoprotein)

Factor: Cic (capicua transcriptional repressor)
